Rab5b
Mus musculus, miEAA, NPInter mature

microRNAs (5):
- mmu-miR-293-3p
- mmu-miR-343
- mmu-miR-425-3p
- mmu-miR-489-3p
- mmu-miR-6240
